# chemical compound accumulation: increased (calcium ion)

Organism: Saccharomyces cerevisiae S288C
Source: Saccharomyces Genome Database phenotype annotations

Genes whose perturbation gives this phenotype (33):
- VPS53 (Vps53p): null, systematic mutation set PMID:23151179
- TLG2 (t-SNARE syntaxin TLG2): null, systematic mutation set PMID:23151179
- MAP1 (methionine aminopeptidase MAP1): null, systematic mutation set PMID:23151179
- MID1 (Mid1p): null, systematic mutation set PMID:23151179
- VPS36 (ESCRT-II subunit protein VPS36): null, systematic mutation set PMID:23151179
- YBL094C: null, systematic mutation set PMID:23151179
- PMR1 (Ca(2+)/Mn(2+)-transporting P-type ATPase PMR1): null, systematic mutation set PMID:23151179
- VPS38 (Vps38p): null, systematic mutation set PMID:23151179
- RPS27B (40S ribosomal protein eS27 RPS27B): null, systematic mutation set PMID:23151179
- VPS8 (CORVET complex membrane-binding subunit VPS8): null, systematic mutation set PMID:23151179
- OPI9 (Dubious open reading frame; unlikely to encode a functional protein, based on available experimental and comparative sequence data; partially overlaps the verified ORF VRP1/YLR337C): null, systematic mutation set PMID:23151179
- SKY1 (serine/threonine protein kinase SKY1): null, systematic mutation set PMID:23151179
- TIF4631 (translation initiation factor eIF4G): null, systematic mutation set PMID:23151179
- VPS16 (tethering complex subunit VPS16): null, systematic mutation set PMID:23151179
- CDC40 (Cdc40p): null, systematic mutation set PMID:23151179
- ZAP1 (Zap1p): null, systematic mutation set PMID:23151179
- VPS1 (dynamin-like GTPase VPS1): null, systematic mutation set PMID:23151179
- NDE1 (NADH-ubiquinone reductase (H(+)-translocating) NDE1): null, systematic mutation set PMID:23151179
- OPT2 (Opt2p): null, systematic mutation set PMID:23151179
- EDE1 (Ede1p): null, systematic mutation set PMID:23151179
- LEM3 (Lem3p): null, systematic mutation set PMID:23151179
- DHH1 (DExD/H-box ATP-dependent RNA helicase DHH1): null, systematic mutation set PMID:23151179
- CLC1 (clathrin light chain CLC1): null, systematic mutation set PMID:23151179
- CSE2 (Cse2p): null, systematic mutation set PMID:23151179
- BRO1 (Bro1p): null, systematic mutation set PMID:23151179
- SPE2 (adenosylmethionine decarboxylase SPE2): null, systematic mutation set PMID:23151179
- CNB1 (calcineurin regulatory subunit B): null, systematic mutation set PMID:23151179
- HUR1 (Hur1p): null, systematic mutation set PMID:23151179
- CHC1 (clathrin heavy chain): null, systematic mutation set PMID:23151179
- VRP1 (Vrp1p): null, systematic mutation set PMID:23151179
- SLT2 (mitogen-activated serine/threonine-protein kinase SLT2): null, systematic mutation set PMID:23151179
- FES1 (Hsp70 nucleotide exchange factor FES1): null, systematic mutation set PMID:23151179
- VPS20 (ESCRT-III subunit protein VPS20): null, systematic mutation set PMID:23151179

Parent terms: is a chemical compound accumulation: increased
